Organism: Mus musculus
Source: Enrichr library MGI Mammalian Phenotype 2017
Set type: genes associated with a phenotype

Genes (63):
Pik3ca, Mtdh, Ralgds, Mgat3, Ar, Skil, Mmp11, Ptprj, Cdkn2a, Ahrr, Brca2, Trim27, Mir301, Mir21a, Foxn1, Plce1, Tiam1, Il1r1, Hras, Spp1, Tlr4, Mmp13, Mif, Trp53, Il23a,
Dek, Cebpb, Cdkn1b, Trem1, Fzr1, Ephx1, Hipk1, Kdm4c, Cyp2e1, Itgb1, Stag1, Cd34, Neu3, Il12b, Agtr2, Tnf, CCL13, Il6, Afp, Arl6ip5, Cyp1a2, Ptger2, Ier3, Ptgs2, Mmp19,
Pla2g4a, Ptp4a3, Lypd3, Il6ra, Loxl2, Lonp1, Ptger4, Cyp1b1, Myd88, Fgf22, Ptger1, Tert, Mpg

Gene list: MP:0004502 decreased incidence of tumors by chemical induction
